Organism: Mus musculus
Source: Enrichr library MGI Mammalian Phenotype Level 4 2024
Set type: genes associated with a phenotype
Resource: http://www.informatics.jax.org/

Genes (42):
- Atm (ataxia telangiectasia mutated)
- Brca2 (breast cancer 2, early onset)
- Cbfa2t2 (CBFA2/RUNX1 translocation partner 2)
- CCDC169-SOHLH2
- Cdk2 (cyclin dependent kinase 2)
- Cyp19a1 (cytochrome P450, family 19, subfamily a, polypeptide 1)
- DAZ1
- Dmc1 (DNA meiotic recombinase 1)
- Faap100 (Fanconi anemia core complex associated protein 100)
- Fancc (Fanconi anemia, complementation group C)
- Fshr (follicle stimulating hormone receptor)
- Kash5 (KASH domain containing 5)
- Kiss1 (KiSS-1 metastasis-suppressor)
- Kiss1r (KISS1 receptor)
- Kit (Kit proto-oncogene receptor tyrosine kinase)
- Kitl (kit ligand)
- Lhx8 (LIM homeobox protein 8)
- Mad2l2 (MAD2 mitotic arrest deficient-like 2)
- Mcph1 (microcephaly, primary autosomal recessive 1)
- Meioc (meiosis specific with coiled-coil domain)
- Msh5 (mutS homolog 5)
- Nbn (nibrin)
- Pcsk6 (proprotein convertase subtilisin/kexin type 6)
- Pcyt1b (phosphate cytidylyltransferase 1, choline, beta isoform)
- PRDM7
- Psmc3ip (proteasome (prosome, macropain) 26S subunit, ATPase 3, interacting protein)
- Pth2 (parathyroid hormone 2)
- Rad21l (RAD21-like (S. pombe))
- Rec8 (REC8 meiotic recombination protein)
- Sohlh1 (spermatogenesis and oogenesis specific basic helix-loop-helix 1)
- Spata22 (spermatogenesis associated 22)
- Sun1 (Sad1 and UNC84 domain containing 1)
- Syce1 (synaptonemal complex central element protein 1)
- Sycp1 (synaptonemal complex protein 1)
- Taf4b (TATA-box binding protein associated factor 4b)
- Terb1 (telomere repeat binding bouquet formation protein 1)
- Tex12 (testis expressed 12)
- Tial1 (Tia1 cytotoxic granule-associated RNA binding protein-like 1)
- Tmco1 (transmembrane and coiled-coil domains 1)
- Trip13 (thyroid hormone receptor interactor 13)
- Ythdc2 (YTH domain containing 2)
- Zglp1 (zinc finger, GATA-like protein 1)

Gene list: Absent Ovarian Follicles MP:0002777
